Organism: Homo sapiens
Source: Probes & Drugs

Targets (5):
- PDE1A (phosphodiesterase 1A): biochemical pActivity 5.26
- PDE1B (phosphodiesterase 1B): biochemical pActivity 5.26
- PDE1C (phosphodiesterase 1C): biochemical pActivity 5.26
- PDE2A (phosphodiesterase 2A): biochemical pActivity 5.06
- PDE5A (phosphodiesterase 5A): biochemical pActivity 6.44

Compound: ICX5609080
